# positive regulation of high voltage-gated calcium channel activity

Organism: Rattus norvegicus
Source: Gene Ontology annotations
Aspect: biological process
Evidence codes: IMP mutant phenotype

Any process that activates or increases the frequency, rate or extent of high voltage-gated calcium channel activity.

Genes annotated directly (2):
- Cacnb3 (calcium voltage-gated channel auxiliary subunit beta 3): involved in, IMP PMID:10666413
- Fgf14 (fibroblast growth factor 14): acts upstream of or within, IMP PMID:23831029

Identifier: GO:1901843
Synonyms: activation of high voltage gated calcium channel activity; activation of high voltage-dependent calcium channel activity; positive regulation of high voltage gated calcium channel activity; positive regulation of high voltage-dependent calcium channel activity; up regulation of high voltage gated calcium channel activity; up regulation of high voltage-dependent calcium channel activity
Parent terms: is a positive regulation of voltage-gated calcium channel activity
